heart valve disease
Homo sapiens, Rat Genome Database disease ontology annotations

A heart disease involving one or more of the four valves of the heart (the aortic and mitral valves on the left and the pulmonary and tricuspid valves on the right).

Identifier: DOID:4079
Synonyms: heart valve diseases; Valvular Heart Disease; Valvular Heart Diseases
Parent terms: is a heart disease
Child terms with annotated genes: tricuspid valve disease (28); rheumatic heart disease (25); pulmonary valve disease (132); mitral valve disease (65); aortic valve disease (353); Heart Valve Prolapse (38); Pulmonary Atresia (25); Cardiac Valvular Dysplasia (3)
Further genes annotated only to more specific terms: 524
Evidence codes: EXP inferred from experiment; IAGP association of genotype and phenotype; IEP expression pattern; ISO sequence orthology; ISS sequence or structural similarity

Genes annotated directly (34):
- ACE (angiotensin I converting enzyme): susceptibility, IAGP PMID:12578328
- ADAMTS19 (ADAM metallopeptidase with thrombospondin type 1 motif 19): EXP from CTD PMID:31844321
- ADAMTSL2 (ADAMTS like 2): EXP from CTD PMID:18677313
- BGLAP (bone gamma-carboxyglutamate protein): EXP from CTD PMID:21335463
- C6 (complement C6): EXP from CTD PMID:21335463
- CASP3 (caspase 3): EXP from CTD PMID:21335463
- CCL15 (C-C motif chemokine ligand 15): ISO from CTD PMID:21335463
- CCL2 (C-C motif chemokine ligand 2): EXP from CTD PMID:21335463
- COL18A1 (collagen type XVIII alpha 1 chain): EXP from CTD PMID:21335463
- COL1A1 (collagen type I alpha 1 chain): EXP from CTD PMID:21335463
- COL1A2 (collagen type I alpha 2 chain): EXP from CTD PMID:15077201; IAGP PMID:15077201; IAGP PMID:16816023
- FCGR1A (Fc gamma receptor Ia): EXP from CTD PMID:21335463
- FGFR1 (fibroblast growth factor receptor 1): EXP from CTD PMID:30008375
- GALNT1 (polypeptide N-acetylgalactosaminyltransferase 1): ISS from MouseDO
- HTR2B (5-hydroxytryptamine receptor 2B): EXP from CTD PMID:10617681 | treatment, ISO PMID:19346455
- IL18 (interleukin 18): EXP from CTD PMID:21335463
- IL1B (interleukin 1 beta): EXP from CTD PMID:21335463
- ITGB2 (integrin subunit beta 2): EXP from CTD PMID:21335463
- JAK2 (Janus kinase 2): EXP from CTD PMID:21335463
- LCN2 (lipocalin 2): EXP from CTD PMID:21335463
- LRP5 (LDL receptor related protein 5): IEP PMID:16631011
- LSP1 (lymphocyte specific protein 1): EXP from CTD PMID:21335463
- LY86 (lymphocyte antigen 86): EXP from CTD PMID:21335463
- MMP2 (matrix metallopeptidase 2): IEP PMID:24093773
- MMP9 (matrix metallopeptidase 9): IEP PMID:24093773
- NOTCH1 (notch receptor 1): EXP from CTD PMID:22110751
- PCDHA9 (protocadherin alpha 9): EXP from CTD PMID:28530678
- PTPN6 (protein tyrosine phosphatase non-receptor type 6): EXP from CTD PMID:21335463
- PYCARD (PYD and CARD domain containing): EXP from CTD PMID:21335463
- RIPK3 (receptor interacting serine/threonine kinase 3): EXP from CTD PMID:21335463
- SPN (sialophorin): EXP from CTD PMID:21335463
- SPP1 (secreted phosphoprotein 1): EXP from CTD PMID:21335463
- TIMP1 (TIMP metallopeptidase inhibitor 1): EXP from CTD PMID:21335463
- TNF (tumor necrosis factor): ISS from MouseDO
